# subcortical maternal complex

Organism: Canis lupus familiaris
Source: Gene Ontology annotations
Aspect: cellular component
Evidence codes: IBA biological aspect of ancestor; IEA electronic annotation

Comprised of at least NLRP5, OOEP, TLE6, and KHDC3/KHDC3L with evidence of additional SCMC-associated proteins that interact with one or multiple members of the core complex.

Genes annotated directly (3):
- A0A8I3NCT1: part of, IEA
- NLRP5 (NLR family pyrin domain containing 5): part of, IBA; IEA
- OOEP (oocyte expressed protein): part of, IEA

Identifier: GO:0106333
Parent terms: is a protein-containing complex
